tRNA-specific adenosine-34 deaminase complex
Nakaseomyces glabratus CBS 138, Gene Ontology annotations

A protein complex that possesses tRNA-specific adenosine-34 deaminase activity. In eukaryotes the complex is a heterodimer; the subunits are known as Tad2p and Tad3p in yeasts and Adat2 and Adat3 in human.

Identifier: GO:0052718
Synonyms: tRNA-A34 deaminase complex
Parent terms: is a intracellular protein-containing complex; is a catalytic complex
Aspect: cellular component
Evidence codes: IEA electronic annotation

Genes annotated directly (1):
- CAGL0A00847g: part of, IEA
